Gene set: PMC9044796-13048 2022 986 MOESM1 ESM.xlsx-down GSE54772
Species: Homo sapiens
Database: Enrichr library Rummagene signatures
Study: PMC9044796, GSE54772
Set type: gene sets mined from supplementary tables of open-access papers
Resource: https://rummagene.com/

Labelled down (609):
ABCC3, ABHD6, ADCY7, ADD3, ADGRG2, ADRB2, ADSS1, ADTRP, AIG1, AIP, AJUBA, AK3, AKAP10, AKT3, ALDH2, ALDH5A1, ALS2CL, ANAPC11, ANKRD40, ANO6, ANTXR1, ANTXR2, ANXA5, APBB2, APLP2,
ARHGAP12, ARHGAP29, ARHGAP42, ARHGEF40, ARL14, ARL4C, ARL8B, ARPC5, ARPIN, ARRDC1, ARRDC3, ARRDC4, ASAP2, ASL, ATP6AP2, ATP6V1H, ATP9B, AVPI1, AXIN2, B3GLCT, BACH1, BAZ2B, BBS12, BCAT1, BCL2L11,
BEND3, BIRC7, BIVM, BMP1, BMP8A, BMP8B, BOD1L1, BORCS7, BRIP1, BTG1, CAMK2N1, CAPN1, CARS2, CAVIN3, CBR3, CCBE1, CCDC174, CCDC92, CCNE2, CD109, CD24, CD59, CD9, CDC16, CDC25B,
CDCP1, CDH13, CDIP1, CENPW, CEP152, CETN2, CFL1, CHAMP1, CHST11, CHST2, CISD2, CKAP2, CMTM6, CMTM7, COIL, COL5A1, COL5A2, COL6A1, COPS9, CORO1B, CORO2A, COX7B2, CPE, CPM, CREG1,
CRTAP, CSRP1, CTCF, CTDSPL, CTH, CTSD, CTTN, CYBA, CYP4V2, CYRIA, DAG1, DAZAP2, DCAF5, DCTD, DCTN3, DDX39A, DENND3, DERL2, DHRS2, DHX32, DIS3, DLG1, DLX4, DNAAF11, DNAJC4,
DOCK11, DSC2, DSP, DUSP4, DUSP5, DUSP7, DYRK4, E2F5, E2F7, EAF1, ECHDC2, EIF4E3, EIF4EBP2, ELMOD2, EMP1, ENO2, ENPP1, EPCAM, EPHB2, EPS8, ERCC5, ETHE1, EVA1B, EXOG, EXPH5,
F3, F8, FADD, FADS2, FAH, FAIM, FAM111A, FAM120C, FAM167A, FAM186A, FAM32A, FAM8A1, FAU, FBXL15, FBXL2, FBXO4, FEZ2, FGD1, FGFBP1, FLI1, FLYWCH2, FOLR1, FOXA2, FOXE1, FOXO3,
FOXQ1, FTH1, FUCA2, FUNDC2, FUT4, FYTTD1, GAA, GALNT3, GCNT1, GFOD1, GJB3, GLIPR1, GLUD1, GLUD2, GNAI2, GNG10, GOLGA7, GPC1, GPD2, GPR39, GPRC5A, GPRC5C, GPX1, GSK3B, GSKIP,
GSN, GSTT1, GTF2IRD2, GTF2IRD2B, GTF3C4, GUF1, GXYLT2, H2AC4, H2AC8, H2AX, HDAC4, HECW2, HEXA, HNMT, HNRNPUL2, HOXA10, HOXA13, HOXB2, HOXB3, HOXB6, HOXB7, HOXD1, HPS3, HS3ST1, HS3ST3A1,
HSD17B1, HSPA2, HTRA1, HUWE1, HYCC1, IDNK, IER5L, IFITM1, IFITM2, IFITM3, IFNAR1, IFT88, IGDCC4, INAVA, ING1, INHBB, INPP1, IRS2, ITGAE, ITGB4, ITPR2, IVD, JUP, KANK1, KAT5,
KBTBD11, KCNK1, KDM2A, KDM2B, KDM5B, KIAA1143, KIAA1549L, KIFC1, KITLG, KLF12, KLHDC7A, KLHDC8B, KLHL20, KMT5B, KRCC1, KRT19, LBH, LHFPL6, LIG1, LLGL2, LLPH, LRCH1, LRFN4, LRP11, LRP5,
LRRC1, LRRC17, LRRC45, LRRC75A, LTBR, LY75, LY75-CD302, LYPD6, LZTFL1, MAGEE1, MALL, MANSC1, MAP3K9, MARCKS, MARVELD1, MARVELD2, MCOLN3, ME1, MEGF9, MFSD1, MID2, MIF, MIS12, MLLT11, MMP1,
MMP10, MMP28, MOB3B, MOSPD1, MOXD1, MPDZ, MPRIP, MRPL11, MRPL33, MRPL54, MRPL58, MRPS10, MSRB1, MSRB3, MST1R, MT1X, MT2A, MUC1, MUC6, MXRA7, MYBL1, MYL6, MYO5C, N4BP2, N4BP2L2,
NAA40, NACC2, NALCN, NAPRT, NARF, NCOA2, NCOR1, NDRG1, NDUFB4, NFYA, NHS, NIF3L1, NIPAL2, NNT, NOTCH1, NPFFR2, NRG1, NSD2, NTN1, NUDT14, NUP210, OCIAD2, OXCT1, P4HTM, PABIR2,
PADI1, PAFAH1B1, PAN3, PANK1, PAPLN, PAQR6, PARD6G, PARP11, PARP16, PBX1, PBX3, PBXIP1, PCGF3, PDE4A, PDE7B, PDGFA, PEBP1, PEX2, PGAP3, PGAP4, PGBD1, PGBD2, PGLS, PHF11, PHLDA1,
PHLDA3, PIERCE2, PIP5K1C, PITPNM3, PJVK, PKD2, PKP3, PLAA, PLAAT3, PLAGL1, PLEK2, PLOD2, PLSCR4, PNMA2, POGLUT2, POGLUT3, POLA2, POLE4, POLR1D, PPL, PPP1R13B, PPP6R3, PRDX2, PREX2, PRKACB,
PRKD3, PROS1, PRRX2, PSIP1, PSMB6, PSMD9, PSMG2, PTEN, PTPRK, PTPRM, PTTG1IP, PXDC1, PXMP2, RAB14, RAB21, RABEP1, RAC2, RAP2A, RASA3, RASIP1, RASL12, RASSF5, RBBP8, RBM39, RBP7,
RBSN, RCAN2, RCOR1, RELL1, RETREG1, RGL3, RIPK4, RIPPLY3, RNASEH2B, RNF167, RNF182, RNF41, RPF1, RPH3AL, RREB1, RTKN, RTL8A, RTL8B, RTL8C, RTN4R, RYBP, S100A16, S100A3, S100A4, S100A5,
S100A6, SAC3D1, SACK1H, SALL1, SAT1, SATB2, SC5D, SCAMP2, SCAP, SCP2, SCRN2, SELENOH, SEMA3F, SEMA4B, SERPINB1, SERPINB9, SERPINE2, SETD1B, SETD7, SGO1, SH3RF2, SHOC2, SIX1, SKA2, SLC20A1,
SLC25A11, SLC25A15, SLC25A27, SLC25A38, SLC25A43, SLC29A3, SLC2A10, SLC33A1, SLC35F3, SLC39A4, SLC43A3, SLC44A1, SLC46A1, SNF8, SNPH, SNRK, SNRNP48, SNX7, SOCS2, SORCS2, SOX9, SPON1, SPRY2, SPTY2D1, STAU2,
STC1, STK38, STRADB, SUPT4H1, SUSD2, SVBP, SWAP70, SYTL1, SYTL4, TAB3, TARBP1, TBC1D5, TCIRG1, TDO2, TDRD3, TFDP2, TGFBI, TGFBR1, TGIF1, TGM2, TIMP2, TLCD4, TM4SF1, TM9SF1, TMCC3,
TMEM11, TMEM117, TMEM154, TMEM17, TMEM181, TMEM219, TMEM256, TMEM41B, TMEM47, TMEM9B, TMPO, TNFRSF10A, TNFRSF10B, TNFRSF10C, TNFRSF10D, TNFRSF1A, TNRC6C, TOPORS, TOR4A, TPM2, TRAPPC6A, TRERF1, TRHDE, TRIM7, TRIOBP,
TRIQK, TRMT5, TRPC1, TSC22D1, TSPAN3, TSPAN31, TSPAN5, TTC9, TUSC3, TWIST2, U2AF1, UBB, UBE2E1, UBE2N, UBE2NL, UBL4A, UBR7, UBTF, UBXN2B, UFM1, UGT8, ULBP1, ULBP2, ULBP3, ULK2,
UNC93B1, USP12, USPL1, UVSSA, UXT, VAMP8, VEZF1, VPS35L, VPS37B, VPS52, WNT10A, WSB1, YIPF6, ZBTB4, ZBTB6, ZCCHC17, ZCCHC24, ZDHHC6, ZFP36L2, ZFP90, ZFP91, ZHX2, ZKSCAN3, ZKSCAN4, ZNF185,
ZNF395, ZNF445, ZNF532, ZNF606, ZNF664, ZNF704, ZNF827, ZNHIT3, ZSCAN26
